Organism: Homo sapiens
Source: singleCellBase
Tissue: Brain

Markers, PMID 32961143 (7):
- NEFL (neurofilament light chain)
- KCNIP2 (potassium voltage-gated channel interacting protein 2)
- STMN2 (stathmin 2)
- SERPINF1 (serpin family F member 1)
- SNAP25 (synaptosome associated protein 25)
- EEF1A2 (eukaryotic translation elongation factor 1 alpha 2)
- CALY (calcyon neuron specific vesicular protein)

Markers, PMID 32976764 (1):
- TUJ1

Markers, PMID 31784728 (6):
- DCX (doublecortin)
- ELAVL1 (ELAV like RNA binding protein 1)
- MAP2 (microtubule associated protein 2)
- NCAM1 (neural cell adhesion molecule 1)
- RBFOX3 (RNA binding fox-1 homolog 3)
- TUBB3 (tubulin beta 3 class III)

Cell type: Neuronal cells, Brain
Subtypes: Pan-neuronal cells
Papers: Deconstructing Stepwise Fate Conversion of Human Fibroblasts to Neurons by MicroRNAs | Electrophysiological Maturation of Cerebral Organoids Correlates with Dynamic Morphological and Cellular Development | Neuronal impact of patient-specific aberrant NRXN1alpha splicing
